HP_SYNOSTOSIS_INVOLVING_BONES_OF_THE_HAND
Homo sapiens, MSigDB 2026.2.Hs, Human Phenotype Ontology

Synostosis involving bones of the hand. An abnormal union between bones or parts of bones of the hand. [https://orcid.org/0009-0006-4530-3154]

Exact source: HP:0004278

Members (57):
ANAPC1 APC ATP7A B3GALT6 BHLHA9 BMPR1B BPNT2 CHRNG CHSY1 COL27A1 DYNC2LI1 EIF4A3 ESCO2 EVC EVC2 FGF16 FGF9 FGFR2 FGFR3 FLNA FLNB GDF5 GDF6 GLI1 HOXA13
HOXD13 IHH LMBR1 LRP4 MACROH2A1 MAP3K7 MYH3 MYH8 NOG NONO NXN PAX3 PITX1 POR PQBP1 PRKACA PRKACB PTDSS1 RBM8A RECQL4 ROR2 SALL4 SF3B4 SHH SLC26A2
SMOC1 TCF12 TFAP2B TOP2B TWIST1 UBAP2L ZIC1
